Organism: Homo sapiens
Source: Harmonizome dataset DisGeNET Gene-Disease Associations
Set type: disease
Association: gene-disease associations curated from genetic association studies
Measurement: genetic association by data aggregation from genome-wide association and other genetic association studies

Genes (42):
F2, MTHFR, DNAAF3, DPM1, F5, PROC, COX8A, PLG, SERPINA1, NGLY1, F9, APC, ATXN3, PROCR, TBX1, PROS1, BMP1, F3, PGPEP1, PCBD1, HNF1A, FGG, THBD, CADM1, DNAH5,
LPA, SERPINC1, HSP90B1, SERPINE1, PRCP, LMNA, TFPI, VWF, PRH1, HSPA5, DNAI1, HRG, F10, GTPBP1, SERPINB2, PRH2, SERPIND1

Gene set: Protein C Deficiency
Link: https://www.disgenet.org/browser/0/1/0/C0398625
